Organism: Homo sapiens
Source: Harmonizome dataset GO Biological Process Annotations 2015
Set type: biological process

Genes (269):
ACTR2, ACTR3, ACTR3B, ACTR3C, ADD1, ADD2, AHR, AIM2, AJUBA, ALOX15, ANKRD27, APC, ARF6, ARFGEF1, ARHGEF5, ARL2, ARPC1A, ARPC1B, ARPC2, ARPC3, ARPC5, ARPC5L, ATAT1, ATF7IP, AVIL,
BAG4, BAIAP2L1, BAX, BBS10, BCL2L11, BCLAF1, BID, BIK, BIRC2, BMF, C15orf62, CAND1, CAPG, CAPZA1, CAPZA2, CAPZA3, CAPZB, CARMIL1, CAV3, CCK, CCL11, CCL21, CCL24, CCL26, CCR7,
CDC42, CDC42EP1, CDC42EP2, CDC42EP3, CDC42EP4, CDC42EP5, CDKN1B, CHMP1A, CHMP1B, CHMP2A, CHMP2B, CHMP4B, CHMP4C, CHMP5, CLIP1, CLIP3, CLTRN, CLU, CORO1A, CRBN, CSF2, CSF3, CTNNB1, CTNNBIP1, CTTN,
CXCL13, DAB2IP, DDX3X, DKK1, DLG1, DMTN, DNAJC15, DNM1L, EIF2AK2, EIF4EBP1, EML2, EPS8, EVL, FAF1, FARP2, FAS, FBLIM1, FER, FES, FHOD3, FKBP4, FMN1, FOSL1, GRB2, GSK3B,
GSN, H3-4, HAX1, HCFC1, HCK, HDAC6, HEY2, HJURP, HMGB1, HNF1A, HNF1B, HRG, HRK, ICAM1, ICE1, IDE, IFT54, IL5, INPP5J, INS, INSIG1, INSM1, IQGAP2, IRF8, JCHAIN,
JMY, JUN, KANK1, KIF14, KIF9, KIRREL1, LATS1, LCMT1, LCP1, LDLRAD4, LMO4, LMOD1, LMOD2, LMOD3, MAP3K1, MAP3K7, MAPRE1, MAPT, MED25, MIEF2, MITF, MLST8, MMP1, MMP3, MPP7,
MTOR, MYADM, NAPA, NCK1, NCK2, NCKAP1L, NKX2-5, NPHS1, OPRD1, PAK3, PARK7, PAXIP1, PDCD6IP, PEX14, PEX5, PFN1, PFN2, PIEZO1, PINK1, PLEK, PLK1, PMAIP1, PMEPA1, PPM1A, PREX1,
PRKCD, PRKCE, PRKCZ, PSEN2, PSRC1, PTGER4, PTK2B, PYCARD, RAC1, RACK1, RAF1, RALB, RASA1, RDX, RGS2, RICTOR, RNF4, RRN3, SAR1A, SCIN, SEC24B, SELP, SENP6, SETX, SH3GLB1,
SIRT2, SLAIN2, SLC39A12, SLIT2, SMAD6, SNCA, SNX9, SORL1, SOST, SPIDR, SPIRE1, SPIRE2, SPTA1, SPTAN1, SPTB, SPTBN1, SPTBN2, SPTBN4, SPTBN5, SRC, SRF, STMN1, STMN2, STUB1, STX1A,
STX1B, STXBP1, STXBP6, SUMO1, SVIP, TAF1, TAL1, TBCD, TBX20, TENM1, TGFB1, THRA, TMC8, TMOD1, TMOD2, TMOD3, TMOD4, TMSB10, TMSB4X, TMSB4Y, TNF, TP53, TPPP, TPR, TRIM27,
TRIM9, TRIOBP, TWF1, TWF2, TWIST1, UNC13B, VASP, VCP, VDAC2, VEGFA, VIL1, VILL, VPS16, VPS18, VPS41, VPS4B, WASHC1, WNT10B, XAF1

Gene set: regulation of protein complex assembly
Any process that modulates the frequency, rate or extent of protein complex assembly. (Gene Ontology, GO_0043254)
Link: http://amigo.geneontology.org/amigo/term/GO:0043254
